# diabetic ketoacidosis

Organism: Saccharomyces cerevisiae S288C
Source: Alliance of Genome Resources disease annotations
Evidence codes: IEA electronic annotation

A metabolic acidosis that is characterized by the shift of acid-base status of the body toward the acid side accompanied by the accumulation of ketone bodies in body tissues and fluids, resulting from uncontrolled diabetes mellitus.

Associated genes (2):
- AQY1 (Aqy1p): marker via orthology, IEA based on AQP2 (Hsa)
- YLL053C (uncharacterized protein): marker via orthology, IEA based on AQP2 (Hsa)

Identifier: DOID:1837
Synonyms: diabetic acidosis; diabetic ketoacidoses; diabetic ketoses; diabetic ketosis; ketosis-prone diabetes mellitus; KPD
Parent terms: is a metabolic acidosis; is a Diabetes Complications; is a Ketosis
